Organism: Candida albicans SC5314
Source: Candida Genome Database phenotype annotations

Genes whose perturbation gives this phenotype (207):
- VID27: null, heterozygous diploid, classical genetics, solid Spider medium or solid YEPD plus serum, heterozygous transposon insertion PMID:12773383
- FGR22: null, heterozygous diploid, classical genetics, solid Spider medium or solid YEPD plus serum, heterozygous deletion PMID:12773383; unspecified, heterozygous diploid, classical genetics, solid Spider medium or solid YEPD plus serum, transposon insertion proximal to, but not within, the ORF PMID:12773383
- DBF4: repressible, homozygous diploid, classical genetics PMID:26162773
- CAALFM_CR07570WA: null, heterozygous diploid, classical genetics, solid Spider medium, heterozygous transposon insertion PMID:12773383; null, heterozygous diploid, classical genetics, solid Spider medium or solid YEPD plus serum, heterozygous deletion or transposon insertion PMID:12773383
- CCJ1: repressible, heterozygous diploid, classical genetics, repressing conditions (+doxycycline), constitutive filamentous growth PMID:33472984
- RTT109: null, homozygous diploid, classical genetics, standard growth conditions, large proportion of filamentous cells PMID:20080646
- FGR14: unspecified, heterozygous diploid, classical genetics, solid YEPD plus serum, transposon insertion proximal to, but not within, the ORF PMID:12773383
- CHO1: null, homozygous diploid, classical genetics, filamentous growth greater than wild-type on solid Spider plus 1mM ethanolamine with 1 mM sorbitol o PMID:20132453
- CPP1: null, homozygous diploid, classical genetics PMID:28431022
- SLD1: null, homozygous diploid, classical genetics, YPD at pH 4, moderate increase in filamentation under acidic conditions PMID:37933972
- RNR1: unspecified, heterozygous diploid, classical genetics, solid Spider medium, transposon insertion proximal to, but not within, the ORF PMID:12773383
- PPH3 (phosphoprotein phosphatase PP4 catalytic subunit): null, homozygous diploid, classical genetics, liquid Lee¿s, SLAD, Spider media, or YPD medium containing 1 PMID:23083206
- RPT6: repressible, heterozygous diploid, classical genetics, repressible conditions (+doxycycline) PMID:32317319
- NMA111: null, homozygous diploid, classical genetics, hyperfilamentous colonies on solid Spider medium PMID:35534671
- FGR37: null, heterozygous diploid, classical genetics, solid Spider medium, heterozygous transposon insertion PMID:12773383
- TCC1: null, homozygous diploid, classical genetics, YPD at pH 5; under alkaline conditions; on Spider medium PMID:16998076
- NRG1: null, homozygous diploid, classical genetics, SLAD medium PMID:11532938; null, homozygous diploid, classical genetics, solid YPD, SD, or Spider media PMID:11532939; null, homozygous diploid, classical genetics PMID:36847358
- YTM1: null, heterozygous diploid, classical genetics, solid Spider medium, heterozygous transposon insertion PMID:12773383
- SPT7: null, homozygous diploid, classical genetics PMID:35350439
- BUD20: null, heterozygous diploid, classical genetics, solid Spider medium, heterozygous transposon insertion PMID:12773383
- BNI4: unspecified, heterozygous diploid, classical genetics, solid YEPD plus serum, transposon insertion proximal to, but not within, the ORF PMID:12773383
- BMH1: reduction of function, heterozygous diploid, classical genetics, cornmeal agar, mutant allele integrated at URA3 in bmh1 homozygous null background PMID:15549319
- HHT1: null, homozygous diploid, classical genetics PMID:31398188
- UME6: overexpression, aneuploid, classical genetics PMID:22276126
- FGR50: unspecified, heterozygous diploid, classical genetics, solid Spider medium, transposon insertion proximal to, but not within, the ORF PMID:12773383
- HSL1: null, homozygous diploid, classical genetics, non-inducing conditions (YPD solid medium) PMID:15659158
- RGD1: null, homozygous diploid, classical genetics, solid YEPS medium (2% sucrose instead of dextrose as in YEPD, increased peripheral hyphal outgrowths PMID:20637818
- CTA8: repressible, homozygous diploid, classical genetics PMID:29590106; overexpression, homozygous diploid, classical genetics PMID:29590106
- GPA2: activation, heterozygous diploid, classical genetics PMID:15302825
- TEC1: overexpression, aneuploid, classical genetics PMID:22276126
- TSC11: unspecified, heterozygous diploid, classical genetics, solid Spider medium or solid YEPD plus serum PMID:12773383
- BCR1: null, homozygous diploid, systematic mutation set, Lee's glucose medium at 25 deg, opaque cells PMID:23808664; null, homozygous diploid, classical genetics, YPD at pH 4, moderate increase in filamentation under acidic conditions PMID:37933972
- RBT5: null, homozygous diploid, classical genetics, YPD at pH 4, moderate increase in filamentation under acidic conditions PMID:37933972
- SPT3: null, homozygous diploid, classical genetics, hyperfilamentation (hyphae and pseudohyphae) under both inducing and noninducing conditions PMID:12072450
- PIR32: null, homozygous diploid, classical genetics PMID:22391823
- RPN6: repressible, heterozygous diploid, classical genetics, repressible conditions (+doxycycline) PMID:32317319
- PIN4: unspecified, heterozygous diploid, classical genetics, solid YEPD plus serum, transposon insertion proximal to, but not within, the ORF PMID:12773383
- STE23: unspecified, heterozygous diploid, classical genetics, solid Spider medium or solid YEPD plus serum, heterozygous transposon insertion PMID:12773383
- ZCF26: null, homozygous diploid, classical genetics, on solid surfaces PMID:38905306
- SCL1: repressible, heterozygous diploid, classical genetics, repressible conditions (+doxycycline) PMID:32317319
- FGR3: null, heterozygous diploid, classical genetics, solid YEPD plus serum, heterozygous deletion or transposon insertion PMID:12773383
- KIP4: unspecified, heterozygous diploid, classical genetics, solid Spider medium, transposon insertion proximal to, but not within, the ORF PMID:12773383
- RPN11: repressible, heterozygous diploid, classical genetics, repressible conditions (+doxycycline) PMID:32317319
- SNF1: null, heterozygous diploid, classical genetics PMID:9393775
- OFI1: overexpression, homozygous diploid, classical genetics, Lee's glucose medium, Lee's GlcNAc medium, and Spider medium PMID:25757952
- CHT1: null, homozygous diploid, classical genetics, increased filamentation at colony periphery PMID:16214381
- RFX2: null, homozygous diploid, classical genetics, solid YPD or Sabouraud dextrose media, or liquid YPD plus se, extra-long hyphae and persistent filamentation PMID:19252121
- CAALFM_C601220CA: null, homozygous diploid, classical genetics, MTL a/alpha cells, YPD medium, elevated temperature, wrinkled colonies composed of mostly true hyphae PMID:20485517
- CDC53: repressible, heterozygous diploid, classical genetics, increased filamentous growth under yeast growth conditions PMID:19270112
- RPN9: repressible, heterozygous diploid, classical genetics, repressible conditions (+doxycycline) PMID:32317319
- GAL10: null, homozygous diploid, classical genetics, filamentation-inducing conditions PMID:17178245
- CAALFM_C110880WA: unspecified, heterozygous diploid, classical genetics, solid Spider medium, transposon insertion proximal to, but not within, the ORF
- FGR51: null, heterozygous diploid, classical genetics, solid Spider medium, heterozygous transposon insertion PMID:12773383
- PDE2: null, homozygous diploid, classical genetics, solid media PMID:14523128; null, homozygous diploid, classical genetics, solid YPD, liquid YPD, solid YNB, liquid YNB, solid Spider, hyperfilamentous growth and filament aggregation PMID:14617167; null, heterozygous diploid, classical genetics, solid Spider medium or solid YEPD plus serum, heterozygous deletion or transposon insertion PMID:12773383
- SET3: null, homozygous diploid, classical genetics, MTL a/alpha cells, YPD medium, elevated temperature, wrinkled colonies composed of mostly true hyphae PMID:20485517
- RPT1: repressible, heterozygous diploid, classical genetics, repressible conditions (+doxycycline) PMID:32317319
- FGR24: null, heterozygous diploid, classical genetics, solid YEPD plus serum, heterozygous transposon insertion PMID:12773383
- CAALFM_C111120CA: unspecified, heterozygous diploid, classical genetics, solid Spider medium or solid YEPD plus serum, increase is allele- and medium-dependent; transposon insertion proximal to, but not within, the ORF PMID:12773383
- PR26: repressible, heterozygous diploid, classical genetics, repressible conditions (+doxycycline) PMID:32317319
- YAK1: overexpression, homozygous diploid, classical genetics, non-inducing basal conditions, expression of mutated allele causes hyperfilamentation under basal conditions PMID:38015416
- PRE5: repressible, heterozygous diploid, classical genetics, repressible conditions (+doxycycline) PMID:32317319
- ACE2: null, homozygous diploid, classical genetics, hyperfilamentation (hyphae and pseudohyphae) under both inducing and noninducing conditions PMID:15255906
- RAV2: unspecified, heterozygous diploid, classical genetics, solid Spider medium or solid YEPD plus serum, transposon insertion proximal to, but not within, the ORF PMID:12773383
- CWH8: null, homozygous diploid, classical genetics PMID:40919816
- SNT1: null, heterozygous diploid, classical genetics, solid Spider medium, heterozygous transposon insertion PMID:12773383; null, homozygous diploid, classical genetics, MTL a/alpha cells, YPD medium, elevated temperature, wrinkled colonies composed of mostly true hyphae PMID:20485517
- PUP1 (proteasome core particle subunit beta 2): repressible, heterozygous diploid, classical genetics, repressible conditions (+doxycycline) PMID:32317319
- FGR46: unspecified, heterozygous diploid, classical genetics, solid Spider medium or solid YEPD plus serum, transposon insertion proximal to, but not within, the ORF PMID:12773383
- TYE7: null, homozygous diploid, classical genetics, increased filametous growth when grown under hypoxic conditions; not observed when these strains wer PMID:21414038
- CPH1: overexpression, heterozygous diploid, classical genetics PMID:18467082; overexpression, aneuploid, classical genetics PMID:22276126
- HGT4: activation, heterozygous diploid, classical genetics, solid Spider medium PMID:17030998
- RPL6: unspecified, heterozygous diploid, classical genetics, solid Spider medium, transposon insertion proximal to, but not within, the ORF PMID:12773383
- CEK2 (Cek2p): unspecified, heterozygous diploid, classical genetics, solid Spider medium, transposon insertion proximal to, but not within, the ORF PMID:12773383
- SPT8: null, homozygous diploid, classical genetics PMID:35350439
- APM1: null, heterozygous diploid, classical genetics, solid Spider medium, heterozygous transposon insertion PMID:12773383
- YAF9: null, homozygous diploid, classical genetics, grows numerous hyphae and pseudohyphae under noninducing conditions PMID:38376217; reduction of function, homozygous diploid, classical genetics, grows numerous hyphae and pseudohyphae under noninducing conditions PMID:38376217
- PRE6 (proteasome core particle subunit alpha 4): repressible, heterozygous diploid, classical genetics, repressible conditions (+doxycycline) PMID:32317319
- CCR4: null, heterozygous diploid, classical genetics, solid Spider medium or solid YEPD plus serum, heterozygous transposon insertion PMID:12773383
- LPD1: overexpression, heterozygous diploid, classical genetics, subtle effect in a wild-type background, hyperfilamentation more easily observed in the kem1 null mu PMID:20571955
- RAP1: null, homozygous diploid, classical genetics, increased frequency of filamentous cells in rich medium PMID:20008550
- TPI1 (triose-phosphate isomerase): unspecified, heterozygous diploid, classical genetics, solid Spider medium, transposon insertion proximal to, but not within, the ORF PMID:12773383
- FGR34: null, heterozygous diploid, classical genetics, solid Spider medium, heterozygous transposon insertion PMID:12773383; unspecified, heterozygous diploid, classical genetics, solid Spider medium, transposon insertion proximal to, but not within, the ORF PMID:12773383
- MLT1: unspecified, heterozygous diploid, classical genetics, solid YEPD plus serum, transposon insertion proximal to, but not within, the ORF PMID:12773383
- TFG1: unspecified, heterozygous diploid, classical genetics, solid YEPD plus serum, transposon insertion proximal to, but not within, the ORF PMID:12773383
- IAH1: unspecified, heterozygous diploid, classical genetics, solid Spider medium or solid YEPD plus serum, transposon insertion proximal to, but not within, the ORF PMID:12773383
- ESP1: repressible, heterozygous diploid, classical genetics, repressing media (+methionine and cysteine) PMID:31411946
- ERG13: unspecified, heterozygous diploid, classical genetics, solid Spider medium, transposon insertion proximal to, but not within, the ORF PMID:12773383
- DPB4: null, homozygous diploid, classical genetics, mutant displays constitutive filamentation PMID:39207097
- CYR1: null, homozygous diploid, classical genetics, E1541K mutation causeS constitutive filamentous growth PMID:21992526; null, homozygous diploid, classical genetics, embedded in YPS agar, 25 deg C, exhibits microaerophilic growth PMID:16267276; gain of function, heterozygous diploid, classical genetics, displays constitutive filamentation PMID:41944618
- TUP1: null, homozygous diploid, classical genetics, SLAD medium PMID:11532938; null, homozygous diploid, classical genetics PMID:36847358; null, heterozygous diploid, classical genetics PMID:9204892; 2 more
- FGR16: unspecified, heterozygous diploid, classical genetics, solid Spider medium or solid YEPD plus serum, increase is allele- and medium-dependent; transposon insertion proximal to, but not within, the ORF PMID:12773383
- ERI1: repressible, heterozygous diploid, classical genetics, hyperfilamentous in multiple media PMID:39119676
- SWE1: null, homozygous diploid, classical genetics, under non-inducing conditions PMID:38949302
- FLO8: null, homozygous diploid, classical genetics, embedded in YPS agar, 25 deg C, exhibits microaerophilic growth PMID:16267276
- SGT1: repressible, heterozygous diploid, classical genetics, repressive conditions, doxycycline or tetracycline PMID:22970302
- IRF1: overexpression, homozygous diploid, classical genetics PMID:36004328
- CUP9: null, homozygous diploid, classical genetics PMID:29575428; null, homozygous diploid, systematic mutation set, Lee's glucose medium at 25 deg, opaque cells PMID:23808664
- MAL2: null, heterozygous diploid, classical genetics, solid YEPD plus serum, heterozygous transposon insertion PMID:12773383; unspecified, heterozygous diploid, classical genetics, solid Spider medium or solid YEPD plus serum, transposon insertion proximal to, but not within, the ORF PMID:12773383
- CSR1 (Csr1p): null, heterozygous diploid, classical genetics, solid Spider medium, heterozygous transposon insertion PMID:12773383
- FGR27: null, heterozygous diploid, classical genetics, solid Spider medium or solid YEPD plus serum, heterozygous deletion PMID:12773383; unspecified, heterozygous diploid, classical genetics, solid Spider medium, transposon insertion proximal to, but not within, the ORF PMID:12773383
- RPN5 (proteasome regulatory particle lid subunit): repressible, heterozygous diploid, classical genetics, repressible conditions (+doxycycline) PMID:32317319
- PGA26: null, homozygous diploid, classical genetics PMID:21439008
- CAALFM_C103870CA: unspecified, heterozygous diploid, classical genetics, solid YEPD plus serum, transposon insertion proximal to, but not within, the ORF PMID:12773383
- FRK1: repressible, homozygous diploid, classical genetics, liquid YPD under noninducing conditions PMID:36879823; repressible, homozygous diploid, systematic mutation set, liquid YPD under noninducing conditions PMID:36879823
- HFL1: null, homozygous diploid, classical genetics, mutant displays constitutive filamentation PMID:39207097
- HOT1: null, homozygous diploid, classical genetics PMID:28369931
- TPK1: null, homozygous diploid, classical genetics PMID:28370450
- RHT1: null, homozygous diploid, classical genetics, filaments under non-filament-inducing conditions PMID:41105619
- TEM1: repressible, heterozygous diploid, classical genetics, repressing conditions (doxycycline) PMID:24973462
- RSR1: null, homozygous diploid, classical genetics, increased branching frequency PMID:16002653
- CAALFM_C505510CA: null, heterozygous diploid, classical genetics, solid Spider medium, heterozygous transposon insertion PMID:12773383
- SKO1: null, homozygous diploid, classical genetics, medium with 5% serum at 30 deg PMID:20388546
- ROB1: gain of function, heterozygous diploid, classical genetics, solid Spider medium 4 days at 37 deg PMID:37737633; gain of function, heterozygous diploid, classical genetics, on solid RPMI medium at 37 deg and both solid and liquid Spi PMID:38603707
- EFG1: null, homozygous diploid, classical genetics, embedded in YPS agar, 25 deg C, exhibits microaerophilic growth PMID:16267276; activation, heterozygous diploid, classical genetics, solid or liquid Spider medium PMID:11290709; overexpression, heterozygous diploid, classical genetics, both inducing and noninducing conditions, hyperfilamentation (both hyphae and pseudohyphae) PMID:9155024
- PRE3: repressible, heterozygous diploid, classical genetics, repressible conditions (+doxycycline) PMID:32317319
- HST3: repressible, heterozygous diploid, classical genetics, plus doxycycline, repression of HST3 under yeast growth conditions triggers the conversion to filamentous growth PMID:20601951
- CHT2: null, homozygous diploid, classical genetics, increased filamentation at colony periphery PMID:16214381
- CDC4: null, homozygous diploid, classical genetics, hyperfilamentous; on solid media grow as hyphae with some pseudohyphae, form aerial hyphal bundles a PMID:15814839; repressible, heterozygous diploid, classical genetics, hyperfilamentous, similar to homozygous null mutant PMID:15814839
- RDI1 (Rdi1p): null, heterozygous diploid, classical genetics, solid Spider medium or solid YEPD plus serum, heterozygous deletion or transposon insertion PMID:12773383
- PBS2: null, homozygous diploid, classical genetics, serum-containing medium PMID:15817773
- POB3: null, heterozygous diploid, classical genetics, solid Spider medium, heterozygous transposon insertion PMID:12773383
- PRE10: repressible, heterozygous diploid, classical genetics, repressible conditions (+doxycycline) PMID:32317319
- YTA6 (putative AAA family ATPase): unspecified, heterozygous diploid, classical genetics, solid Spider medium or solid YEPD plus serum, transposon insertion proximal to, but not within, the ORF PMID:12773383
- BRE1: null, heterozygous diploid, classical genetics, solid Spider medium, heterozygous transposon insertion PMID:12773383
- CAALFM_C604340WA: null, homozygous diploid, classical genetics, YPD at pH 4, moderate increase in filamentation under acidic conditions PMID:37933972
- PRE7: repressible, heterozygous diploid, classical genetics, repressible conditions (+doxycycline) PMID:32317319
- RPN2: repressible, heterozygous diploid, classical genetics, repressible conditions (+doxycycline) PMID:32317319
- ADR1: null, heterozygous diploid, classical genetics, solid Spider medium, heterozygous transposon insertion PMID:12773383
- SIR2: repressible, heterozygous diploid, classical genetics, solid or liquid rich media PMID:10228170
- SSU1: unspecified, heterozygous diploid, classical genetics, solid Spider medium, transposon insertion proximal to, but not within, the ORF PMID:12773383
- HSP90: repressible, heterozygous diploid, classical genetics, DOX-mediated depletion of Hsp90 induces filamentation PMID:22365851
- SFL2 (Sfl2p): overexpression, homozygous diploid, classical genetics, liquid or solid YPD at 30 deg C, filaments are formed under conditions normally promoting only yeast-form growth PMID:20023067
- CAC2 (Cac2p): null, homozygous diploid, classical genetics, hyperfilamentous colonies at both 30 deg and 37 deg PMID:36855815
- FGR13: null, heterozygous diploid, classical genetics, solid YEPD plus serum, heterozygous deletion or transposon insertion PMID:12773383
- RPT2: repressible, heterozygous diploid, classical genetics, repressible conditions (+doxycycline) PMID:32317319
- STD1 (Std1p): null, homozygous diploid, classical genetics, Spider medium at 37 deg C PMID:19249212
- GPI19: repressible, heterozygous diploid, classical genetics, repressive conditions, 10% serum or Spider medium PMID:20576690
- RAD51: null, homozygous diploid, classical genetics PMID:20206282; null, homozygous diploid, classical genetics, both with and without stress conditions PMID:37080389
- CZF1: null, homozygous diploid, systematic mutation set, Lee's glucose medium at 25 deg, opaque cells PMID:23808664; overexpression, homozygous diploid, classical genetics, embedded in agar PMID:10564506; null, heterozygous diploid, classical genetics, solid Spider medium or solid YEPD plus serum, heterozygous transposon insertion PMID:12773383
- CFL11: null, homozygous diploid, classical genetics, YPD at pH 4, moderate increase in filamentation under acidic conditions PMID:37933972
- YBH3: null, homozygous diploid, classical genetics, hyperfilamentous colonies on solid Spider medium PMID:35534671
- GPR1 (Gpr1p): overexpression, heterozygous diploid, classical genetics PMID:15302825
- CAALFM_C602980CA: unspecified, heterozygous diploid, classical genetics, solid Spider medium or solid YEPD plus serum, transposon insertion proximal to, but not within, the ORF PMID:12773383
- PRE4: repressible, heterozygous diploid, classical genetics, repressible conditions (+doxycycline) PMID:32317319
- YPD1 (Ypd1p): null, homozygous diploid, classical genetics PMID:24489039
- SSN8: null, homozygous diploid, classical genetics, YPD, slight increase PMID:16652171
- HOS2 (histone deacetylase): null, homozygous diploid, classical genetics, solid M199 pH8, Spider, embedded agar and serum media, but not on SLAD medium; liquid Spider, GlcNac PMID:20730094; null, homozygous diploid, classical genetics, MTL a/alpha cells, YPD medium, elevated temperature, wrinkled colonies composed of mostly true hyphae PMID:20485517
- CAK1: null, homozygous diploid, classical genetics, under non-inducing conditions PMID:38949302
- CHS7: null, homozygous diploid, classical genetics PMID:16079341
- FGR28: unspecified, heterozygous diploid, classical genetics, solid Spider medium or solid YEPD plus serum, transposon insertion proximal to, but not within, the ORF PMID:12773383
- PRE8: repressible, heterozygous diploid, classical genetics, repressible conditions (+doxycycline) PMID:32317319
- PEP7: null, homozygous diploid, classical genetics, microaerophilic agar-embedded growth PMID:17005990
- HXK1: null, homozygous diploid, classical genetics PMID:17139615; null, homozygous diploid, classical genetics, constitutive filamentous growth; hyperfilamentous growth under filamentation inducing conditions PMID:23341961
- FGR6-3: null, heterozygous diploid, classical genetics, solid Spider medium, heterozygous transposon insertion PMID:12773383
- OFD1: null, homozygous diploid, classical genetics PMID:24237696
- PGA1: null, homozygous diploid, classical genetics, potato dextrose liquid and solid medium, 30 degrees C PMID:20406396
- CAC1: null, homozygous diploid, classical genetics, hyperfilamentous colonies at both 30 deg and 37 deg PMID:36855815
- MEP2: activation, heterozygous diploid, classical genetics, solid SLAD medium, C-terminal truncation of 40 residues PMID:15819622
- HAP5: null, homozygous diploid, classical genetics, solid alkaline M199 medium, poor carbon sources, filamentation is wild-type in some liquid media PMID:16215174
- SCH9 (serine/threonine protein kinase): null, homozygous diploid, classical genetics, liquid SLAD medium, 29.3% of mutant cells produce filaments, in comparison to 6.7% of wild-type cells PMID:20345900
- KIN28: repressible, heterozygous diploid, classical genetics PMID:28501989
- PUP2: repressible, heterozygous diploid, classical genetics, repressible conditions (+doxycycline) PMID:32317319
- SET1: reduction of function, homozygous diploid, classical genetics, hyperfilamentous PMID:40626552
- SSK1: null, homozygous diploid, classical genetics, hypoxic conditions PMID:19542310
- RPN8: repressible, heterozygous diploid, classical genetics, repressible conditions (+doxycycline) PMID:32317319
- FGR38: null, heterozygous diploid, classical genetics, solid Spider medium, heterozygous transposon insertion PMID:12773383
- TEN1: null, homozygous diploid, classical genetics, increased abundance of filamentous cells in liquid cultures PMID:20008938
- STN1: null, homozygous diploid, classical genetics, increased abundance of filamentous cells in liquid cultures PMID:20008938
- BUD2: null, homozygous diploid, classical genetics, increased branching frequency PMID:16002653
- FGR49: null, heterozygous diploid, classical genetics, solid YEPD plus serum, heterozygous transposon insertion PMID:12773383
- LRG1: null, homozygous diploid, classical genetics, filamentous growth in the absence of filament-inducing signals PMID:27788136
- OPI1 (transcriptional regulator): null, homozygous diploid, classical genetics, at 30 deg on solid filament-inducing media PMID:25602740
- RPN7: repressible, heterozygous diploid, classical genetics, repressible conditions (+doxycycline) PMID:32317319
- DSE1: null, heterozygous diploid, classical genetics, increase in filamentation of the mutant compared to the wild type PMID:21760783
- NRG2: null, heterozygous diploid, classical genetics, solid Spider medium or solid YEPD plus serum, increase is allele- and medium-dependent PMID:12773383; null, heterozygous diploid, classical genetics, solid Spider medium, heterozygous deletion PMID:12773383; unspecified, heterozygous diploid, classical genetics, solid Spider medium or solid YEPD plus serum, transposon insertion proximal to, but not within, the ORF PMID:12773383
- FGR32: null, heterozygous diploid, classical genetics, solid Spider medium, heterozygous deletion PMID:12773383; unspecified, heterozygous diploid, classical genetics, solid YEPD plus serum, heterozygous transposon insertion PMID:12773383
- STE13: null, heterozygous diploid, classical genetics, solid Spider medium, heterozygous transposon insertion PMID:12773383
- RPN12: repressible, heterozygous diploid, classical genetics, repressible conditions (+doxycycline) PMID:32317319
- FCY2: unspecified, heterozygous diploid, classical genetics, solid YEPD plus serum, transposon insertion proximal to, but not within, the ORF PMID:12773383
- TRX1: null, homozygous diploid, classical genetics, non-inducing and non-stressed conditions PMID:20679492
- RFG1: null, heterozygous diploid, classical genetics, phenotype is intermediate between that of wild type and the homozygous null mutant PMID:11259598; null, heterozygous diploid, classical genetics, solid Spider medium or solid YEPD plus serum, heterozygous deletion PMID:12773383; unspecified, heterozygous diploid, classical genetics, solid Spider medium, transposon insertion proximal to, but not within, the ORF PMID:12773383; 3 more
- PUP3: repressible, heterozygous diploid, classical genetics, repressible conditions (+doxycycline) PMID:32317319
- IRE1: null, homozygous diploid, classical genetics, increased filamentation on solid media only PMID:36879823
- RPN1: repressible, heterozygous diploid, classical genetics, repressible conditions (+doxycycline) PMID:32317319
- RGT1: null, homozygous diploid, classical genetics PMID:17605131; null, homozygous diploid, classical genetics, Spider medium at 37 deg C PMID:19249212
- RPN3 (proteasome regulatory particle lid subunit): repressible, heterozygous diploid, classical genetics, repressible conditions (+doxycycline) PMID:32317319
- SSB1: overexpression, heterozygous diploid, classical genetics, YPD, Spider and Serum medium PMID:20571955
- SMC5: null, heterozygous diploid, classical genetics, solid Spider medium or solid YEPD plus serum, heterozygous transposon insertion PMID:12773383
- DIP2: unspecified, heterozygous diploid, classical genetics, solid Spider medium, transposon insertion proximal to, but not within, the ORF PMID:12773383
- ESC4 (Esc4p): null, heterozygous diploid, classical genetics, solid Spider medium, heterozygous deletion or transposon insertion PMID:12773383
- TPK2: overexpression, homozygous diploid, classical genetics, increased filamentation and invasive growth PMID:10652099
- ARC40: unspecified, heterozygous diploid, classical genetics, solid Spider medium, transposon insertion proximal to, but not within, the ORF PMID:12773383
- RPT4: repressible, heterozygous diploid, classical genetics, repressible conditions (+doxycycline) PMID:32317319
- RPT5: repressible, heterozygous diploid, classical genetics, repressible conditions (+doxycycline) PMID:32317319
- SSN6: overexpression, heterozygous diploid, classical genetics, liquid SCAA medium, 28 deg C; various solid media PMID:12581357
- MSS11: overexpression, heterozygous diploid, classical genetics PMID:19734367
- HOG1: null, homozygous diploid, classical genetics, low pH or low temperature PMID:16467475
- PRE1: repressible, heterozygous diploid, classical genetics, repressible conditions (+doxycycline) PMID:32317319
- WOR2: null, homozygous diploid, classical genetics PMID:42141906
- BRG1 (GATA-type transcription factor BRG1): unspecified, heterozygous diploid, classical genetics, solid Spider medium or solid YEPD plus serum, transposon insertion proximal to, but not within, the ORF PMID:12773383; overexpression, aneuploid, classical genetics PMID:22276126
- PHO4: null, homozygous diploid, classical genetics, phosphate limitation PMID:22253901
- PHO81: null, homozygous diploid, classical genetics, YPD medium PMID:20965180
- CAALFM_C307670WA: unspecified, heterozygous diploid, classical genetics, solid Spider medium PMID:12773383
- ERG5: unspecified, heterozygous diploid, classical genetics, solid Spider medium or solid YEPD plus serum, transposon insertion proximal to, but not within, the ORF PMID:12773383
- WSS1: reduction of function, homozygous diploid, classical genetics, both with and without stress conditions PMID:37080389; null, homozygous diploid, classical genetics, both with and without stress conditions PMID:37080389
- FCR1: unspecified, heterozygous diploid, classical genetics, solid YEPD plus serum, transposon insertion proximal to, but not within, the ORF PMID:12773383
- MHP1: unspecified, heterozygous diploid, classical genetics, solid Spider medium, transposon insertion proximal to, but not within, the ORF PMID:12773383
- PRE2: repressible, heterozygous diploid, classical genetics, repressible conditions (+doxycycline) PMID:32317319

Phenotype: filamentous growth: increased
Growth in a threadlike, filamentous shape.
